mitochondrial complex V (ATP synthase) deficiency nuclear type 4A
Homo sapiens, Rat Genome Database disease ontology annotations

A mitochondrial complex V (ATP synthase) deficiency nuclear type 4 characterized by infantile onset of poor feeding and failure to thrive that may resolve spontaneously or progress to include developmental delay with impaired intellectual development and movement abnormalities that has material basis in autosomal dominant inheritance.

Identifier: DOID:0070461
Synonyms: MC5DN4A
Parent terms: is a autosomal dominant disease; is a mitochondrial complex V (ATP synthase) deficiency nuclear type 4
Evidence codes: IAGP association of genotype and phenotype

Genes annotated directly (1):
- ATP5F1A (ATP synthase F1 subunit alpha): IAGP from ClinVar; IAGP from OMIM; IAGP from ClinVar PMID:23599390; 2 more
